Organism: Homo sapiens
Source: ENCORI (starBase), predicted sites supported by Argonaute CLIP-seq

Targets (309):
ABCE1, AC015813.2, ACACA, ACSL6, ADH5, AEBP2, AGPS, AHCYL1, AHR, AKT3, AMMECR1, ANKRD40, AP1G1, ARPC2, ATF1, ATL2, ATL3, ATP2B4, ATXN1L, ATXN7L3, AVL9, B4GALT1, B4GALT6, BBX, BCAP29,
BCAS2, BCAT1, C5orf15, C9orf40, CACUL1, CADM2, CALCRL, CALU, CAPZA1, CCNL1, CCNT1, CD164, CDK19, CEP41, CEP55, CEP97, CGA, CHIC2, CHSY1, CLDN12, CLIC4, CMPK1, CORO2B, CPEB4, CYLD,
DCAF10, DCP2, DCTN1, DCUN1D1, DCUN1D3, DENND6A, DKC1, DKK1, DNAJB1, DNAJB14, DOCK5, DPP8, DST, DUS4L-BCAP29, DZIP3, E2F6, ECI2, EDC3, EDEM1, EDEM3, EIF2S2, EIF3A, EPDR1, EPM2AIP1, ERBB4,
ERGIC2, ERO1A, F11R, FAF2, FAM20B, FBXO45, FGFR1OP2, G3BP1, GABRA4, GADD45A, GANAB, GLYR1, GOLGB1, GPM6B, GPR180, GRAMD2B, GRIN1, GRPEL2, GSK3B, GSPT1, GSR, GULP1, HACD3, HDAC2, HNRNPA2B1,
HNRNPC, HNRNPDL, HOXD3, HSP90AA1, IDH1, INO80D, IPO9, JMY, KBTBD7, KIAA0232, KMT2A, KMT2C, LARP4B, LIN7C, LONRF2, LPAR1, LPL, LRP6, LRRC58, LTAP1, LUC7L3, LYRM2, LYSMD3, MARCHF5, MCU,
MEF2C, METRNL, MIB1, MIDN, MIER3, MLEC, MRPL35, MSH6, MTMR9, MXI1, MYCBP2, MZT1, NDC1, NDUFB2, NEGR1, NEXMIF, NIPBL, NKX3-1, NPEPPS, NPR3, NR2F2, NR3C1, NRIP1, NTRK2, NUP155,
OGFRL1, PABPC4, PAM, PANK3, PCDHA1, PCDHA10, PCDHA11, PCDHA12, PCDHA13, PCDHA2, PCDHA3, PCDHA4, PCDHA5, PCDHA6, PCDHA7, PCDHA8, PCDHA9, PCDHAC1, PCDHAC2, PEG10, PIAS2, PLAGL2, PLEKHG3, PLP1, POLK,
POU2F1, PPARA, PPIC, PPIG, PPP1CB, PPP1R14C, PPP2CA, PRDM2, PRDM4, PRKCA, PRKCE, PRKD3, PROX1, PSD3, PTAR1, QKI, QSOX1, RAB10, RAB22A, RAB3B, RACK1, RBM12, RBM39, RC3H1, RDH11,
RDX, REV3L, RICTOR, RIMS4, RNF11, RNF144B, RNF145, RNF24, ROCK2, RRP15, S100PBP, SAMD4A, SATB1, SATB2, SECISBP2L, SERBP1, SERTAD2, SERTAD4, SF3A1, SFXN4, SGCA, SHISA2, SLC11A2, SLC16A7, SLC39A10,
SLC4A7, SMARCC1, SMG1, SNX30, SORBS1, SOX6, SPARC, SPATA2, SPOPL, SPTLC2, SPTY2D1, SRSF1, SRSF2, SSX2IP, ST6GAL1, STEAP2, STK26, STRN3, SUB1, SULF1, SUZ12, SV2B, SYNJ2, TAOK1, TAX1BP1,
TBL1XR1, TCAIM, TCEA1, TCIM, TENT5A, TEX261, TFAM, TFDP1, TGFBR1, TIAL1, TLE4, TM7SF3, TMBIM4, TMEM115, TMEM123, TMEM167A, TMEM170B, TMEM237, TMEM43, TMEM47, TNPO1, TOP1, TRAPPC6B, TRIM3, TRPS1,
TUBA1C, TWF1, TXNRD1, TYW1, UBE2K, UBE2Q2, UBE2V2, UBN1, UHMK1, UIMC1, UMAD1, USP28, USP3, USP33, USP48, USP7, USP9X, VAMP4, VASH2, VCF1, VGLL3, VTA1, VTI1B, WAC, WDHD1,
WSB2, YTHDF3, ZBTB10, ZBTB18, ZBTB20, ZC3H7A, ZFYVE16, ZNF146, ZNF805

microRNA: hsa-miR-500b-5p
